Gene list: HCC2185
Species: Homo sapiens
Database: Harmonizome dataset Heiser et al., PNAS, 2011 Cell Line Gene Expression Profiles
Set type: cell line
Association: gene-cell line associations by differential expression of gene across cell lines
Measurement: gene expression by microarray

High expression (1280):
PHACTR2, PDSS2, TSPYL4, TSPYL1, HACE1, SLC4A4, CCDC107, UBE2R2, RHBDL3, IGF1, PREP, HSD17B2, HDAC2, GBA2, KPNA5, TESK1, RNF146, CREB3, RNF38, QRSL1, EPM2A, SHB, RTN4IP1, SNX3, OLFM4,
FREM1, MCM9, SGPP1, OR2B6, ASF1A, PROKR2, ZBTB5, TUBE1, CLTA, PTPRR, HINT2, UBAP2, CYP2F1, PIK3CA, ATP12A, AFG1L, ATG5, SEC63, TLN1, FBXO7, ADARB2, GRHPR, MELK, HPSE2, SHPRH,
FANCG, STOML2, RWDD1, PLAGL1, UNC13B, SPATA2, FOXA3, DIRAS2, RARB, TRAF3IP2, ACADL, OR9A4, NOL6, EEFSEC, CDC42EP5, DCTN3, ZCCHC7, GOPC, CDS2, MYORG, CNTN4, TTLL11, HIVEP2, NT5DC1, FBXO30,
ZFYVE26, ALDH18A1, KLHDC2, FBXO34, UBAP1, HSF2, CNTNAP5, PEX3, OSBPL9, NUDT2, EPAS1, ANKMY1, SMCR5, L3MBTL2, THRB, TSPYL6, MKKS, SLC35B3, CRYBG1, LRP1B, SASH1, CFD, OSTM1, ZNF639, CRHR1,
MEIS1, SERINC1, TBL1XR1, GNE, IRF2BP1, HES1, PIGO, KRT4, IL12A, SLC9A8, ZNF665, DEDD2, EIF2B5, NUS1, HUNK, CTDSPL, PRKAA1, KIAA0513, STT3B, RAB7A, RAD21, UBE2V1, ETHE1, PTCHD1, ENDOG,
FUCA2, HADH, BMP3, GNPNAT1, PARD3B, RUSC2, ABCF3, LIPE, CRYGC, CYSLTR1, CNNM1, NR3C2, MED23, GNRHR2, SACK1E, ALDH16A1, LTV1, HOXC12, STX7, KCNMB1, GALT, GPD1L, SYNE2, ODF2, SYTL4,
SAMD12, FRK, ZNF574, CENPB, PCP4, ZMAT3, EPHA4, KLHDC1, TOM1, ANKRD46, DOLK, QKI, MKX, BAG1, ZC3H7B, H2BC8, RNASE6, H1-2, KLHL24, INMT, VTA1, POLE2, KATNA1, UBP1, PTPRK,
CADM4, SLC15A2, ZNF502, PIWIL3, CA1, MYBPC1, DAAM1, OPA1, EXOSC3, FUT9, TAS2R8, UBQLNL, ADH6, SLC7A14, ZNF662, PSG9, DIO1, EDARADD, RSPO2, SLC26A7, PKHD1, GABRQ, ALPK1, LHFPL1, GOLM1,
UBE3B, NFX1, PIGR, ZNF432, EXPH5, WASHC5, PTPRB, PPIL6, CD3D, NRXN3, H1-6, ODC1, SLC30A2, OGN, ENY2, FBXO10, FOLR1, OR8U3, TTLL12, TCF7L1, ZNF600, TFAP2B, SLC16A2, SRI, VN1R2,
CLEC6A, NKX2-1, LRATD1, ALCAM, CD24, GPR18, DMAC2L, EEF2K, TSSK4, HBS1L, SLC41A2, GPR82, PIP4P1, NGLY1, CEP63, SOS2, EP300, MUC16, SMAD1, PGM5, ZNF480, TRPV6, EPHB6, KERA, RIPK4,
ZNF649, SF3B5, ADGRG6, COX8C, DEFB1, KRTAP17-1, CCDC134, S100A9, CMKLR1, TULP4, MCAT, WDR89, RND3, IL11RA, OXSM, P2RY2, RHOU, XPNPEP3, SELE, ZNF596, SAMD4A, TSPO, HINT3, OR52N5, AMOTL2,
LGALS3, PRPF39, LYPD3, RASGRF1, ZNF526, SYCP3, RPGRIP1, LGI2, CITED2, HECTD1, SORCS2, SRGAP3, TRAT1, RHOXF1, CYP8B1, ANKRD1, KRT39, SPACA4, ASAH1, IL1R1, WNT7B, CCT6B, TMPRSS2, MAP3K9, OR8S1,
TAS2R16, MB, FOXN3, SLC43A2, FGFR2, DYNC2I2, CNTN3, FBXO5, ADAM29, LIG1, ABCA7, SERAC1, ABCC5, RASSF2, BACE2, PALMD, SERPINA12, BARX2, ZNF615, RASD2, GCH1, ZNF804B, RGS18, MRGPRX4, NCK2,
PARL, PGRMC1, MAX, XYLT1, RRH, TMEM109, SLC2A4, ZBTB2, ASB17, KLHL13, PPM1L, NFKBIZ, ZNF83, HOXC13, MID1, CYP3A43, DNAH5, TAGLN3, ACAD9, EPB41L3, CLEC12A, NSUN7, POLDIP3, PAX9, WWOX,
ZNF350, SNU13, STARD13, NEK9, SCGB1A1, TFAP2D, HOMEZ, CLEC4A, ATP6V1B1, NCALD, ZNRF1, RNF128, OR52E6, SOCS4, NACA2, ZNF224, TMEM37, CYP39A1, CORO1A, SEC13, SLC37A3, FBXL14, TFRC, DSCAM, CD207,
LYRM1, MAL2, ST6GALNAC1, DSCAML1, TOP2B, CDK9, ANKRD13A, PPP1R3A, SACM1L, OTULINL, SIDT2, TAL2, AGXT, RAMP2, TMEM39A, HECA, SQLE, IL20RA, AKAP7, EPM2AIP1, RDH13, RNASE4, SFT2D1, LYPD6, ARHGAP30,
P2RY14, HSD17B1, DVL3, SLC17A2, IER5, CYP1A1, IKZF2, DOCK8, CNGA1, TSNARE1, GSTA4, TMEM31, ACSM3, PANK1, HELLS, DNAJB8, MYD88, PDE3B, OR52E5, CBLL2, TRIM60, UBQLN3, PDZRN4, CARD6, MYOM1,
VNN2, OXGR1, EFS, VRK3, ZNF619, GORASP1, ABHD10, MMP12, PROM1, MED30, TTC33, DNAJB5, CD72, CHST11, ZHX1, CASR, CPM, ARF6, KRT26, PPP1R1B, GRIN2D, UNG, SLCO1A2, CPAMD8, COMMD2,
EBAG9, KCNJ14, SLC46A3, ZNF160, CNDP2, FMO5, CYP7A1, PALS1, LIPC, ZNF230, SPRY1, SH2D1B, RAB5A, REPS1, PPP2R1A, PLXDC1, F10, MTFR1, CLEC2A, FNTB, DTX4, APEX1, TPPP, OSR2, TIGD2,
ARHGEF12, SCARA3, VPS13B, NNT, L2HGDH, NDUFA6, GALNT12, HAO1, TRPM4, EGLN2, KRTAP6-2, LY86, SLC18A3, TXLNB, QSOX1, SH3BGR, TIGD1, BCL6, ASTE1, S100A7A, ARHGAP20, RNASE1, NLRP8, EGR2, BTC,
CYS1, PAX7, ITGB7, ZER1, DCBLD1, DERL1, GPR50, AP4S1, LDAF1, ZNF71, SI, SIAE, AXIN2, INSR, BRS3, BRMS1L, SYMPK, ITIH4, INS, TDP1, OR56A4, DENND1C, TBC1D8, CHST7, SLC35F5,
RPP30, ZNF524, SELENOW, RHOBTB1, LALBA, H2BC1, RABAC1, DYNLT1, IGFL4, OR51V1, TRAPPC6B, PDS5B, TM4SF20, CYP2S1, WFDC9, RNF144B, PTGER4, TMEM25, ATXN10, PRDM1, ZNF610, TMPRSS11F, OR52A1, WNT5A, TRAPPC6A,
SS18L2, ATAD2, OR6C3, ACY3, NUDCD1, INSL6, HTR3C, WDR64, ZBTB1, LZTFL1, OR6Y1, RBPMS, FSTL4, ECE1, CNIH3, KRT40, TSSK3, MANBA, ZNF227, ZNF155, SLC5A2, ZNF613, MGAM, TRPV5, SSTR1,
UBOX5, RARRES1, KRTAP3-3, RPAIN, FRMPD3, WDR88, REPIN1, STK11, RASL11A, ZNF703, MAN1A1, RPL32P3, MFSD1, ARHGAP8, TP53RK, KMT5C, S100A8, TNS1, ZNF445, CX3CL1, SNTB1, TCF20, RAB15, TRUB2, RIBC2,
TRMT11, ARHGAP15, PCMT1, GAL3ST3, ATP13A4, IQCF2, MAP3K4, HJV, ADGRF5, B3GALT5, CYB561D2, IPMK, TBC1D8B, AUTS2, MAP3K8, FAM124B, ZNF577, ZNF222, CTSS, CHPT1, RCN3, RUNX1T1, TTYH1, MAGEH1, H19,
CRIPAK, GALNT17, CXCR6, GARIN3, RAF1, KLHL29, VGLL1, TAT, MRPL18, FRMD7, UPRT, NFAM1, QPCTL, LYG1, CASP2, RTP1, PRKCH, CD38, OR52N1, SNPH, ALG3, MAP4K5, KLRB1, GPM6B, GABRA6,
SNRK, OR51H1, CNFN, OR8H1, MCM5, RFX2, OR52W1, SH3YL1, CBX5, ACADSB, HEATR5A, BMPR1B, RNF19A, GRPR, ZFP28, RIMS1, SCIN, ZNF180, POLR3E, IL3, LGALS13, FOXRED1, NUDT8, GABRA1, TRPV4,
CD48, ATP6V1D, OR4S2, SLC15A1, STEAP1, ADCY2, RNF139, OR1D2, PKN3, GYPA, PRPS1, THSD7A, TTLL1, DDHD1, OR52E8, TMEM65, ZNF331, H4C7, DGCR2, AP1G2, DNAH8, CCDC9, HVCN1, BMP7, H2AC6,
WDHD1, POR, SIGLEC8, TTPA, LCE1B, KCNV1, MAML2, FBLN5, SOX11, OR2K2, CRP, DMC1, TXK, TBPL1, AMOTL1, POU2F3, IFT122, OR7G2, CHMP4A, HTR3E, S100A12, SP8, TCF25, AGTPBP1, TRAF5,
DNAI2, FRAS1, TEP1, CCL8, DNAI4, PARP2, CMAS, AQP10, ID4, SLC25A13, ARFGAP1, MARVELD3, CCL19, SERPINB10, OR10G8, USP46, LRATD2, GLT6D1, TMPRSS11A, RNASE8, NMNAT3, ZNF616, OSGEP, RFTN2, FAM110A,
LAT, WDR53, WDR59, OR6Q1, ZCCHC3, SPATA8, OR7E85P, FIZ1, TBC1D20, NPR3, DHFR2, MN1, SREBF2, KCNA10, H2BC5, MTUS1, PEG3, ADGRF1, VASH2, SP6, CRISP3, CA5B, PROX1, ZNF764, UTRN,
PIPOX, EIF3H, MAK, REM2, SCFD1, MMAB, PITPNM1, LARGE1, CYB5A, BATF, LACRT, FYCO1, RHOV, GOLGA4, VEPH1, SMC1B, NCAM1, SPAG1, MTMR9, DAOA, CARD14, OLR1, CEACAM19, UCP3, S100P,
NEUROG1, TNFRSF11A, OSTN, KITLG, DDX25, ZNF761, ATXN1, OR52N4, GSK3A, SYTL3, PPP1R13L, MYOCD, ZNF398, IRF3, HHLA2, CLEC1B, PLD1, GEMIN7, CLDN8, GABBR2, NSFL1C, URM1, CRYM, ETV3, DHRS3,
EDN1, LARS2, ZNF470, MBP, RNF39, SLC22A10, PPP1R3B, CCDC69, PDE7A, RTBDN, DNAAF11, ACAD8, KDELR1, BCL9L, CEBPE, KLHL28, ZHX2, CCL28, ZNF197, LIMD1, KCTD10, OMD, CCL2, CPT1B, SEC61A1,
CEBPB, TBC1D13, LTB4R2, KLRC1, CFAP52, TBC1D12, ZNF454, KIAA0586, AMT, HOXD10, CCL16, PSG6, MEP1A, FCRL6, SERTAD3, GPD1, IFIT2, ABHD5, NAPA, KCNJ5, PGBD2, RBP3, OR2AE1, AIG1, SLC7A6,
DPAGT1, AADAC, NUB1, MUC20, MAP7, RAB4B, BRWD1, ZNF395, ZNF226, LRIT3, PPP3R2, OBSL1, TMPRSS11B, ELAVL4, MIA2, AVPR2, KCNA7, EMCN, OR52I2, LSG1, ZNF473, TAF7L, ZNF235, GGT6, XCR1,
CHKA, CD40LG, TSPAN12, MAL, NRIP2, CCDC63, SMR3B, MID2, RASGEF1B, SRR, GNPTAB, RBM23, AMOT, CGRRF1, ARFGAP3, ACOX3, OR13D1, FGF6, AP2M1, RWDD2A, FZD3, STK38, IRAK3, TYW2, SNTA1,
ALOX5, P2RY6, NEK10, KCNC3, LGALS9, SLC6A20, BEST3, GTPBP10, SLFN5, ADAT2, RAD52, ENPP1, GNRH1, ALDH1A1, EFCAB3, CHRNB1, OR8K3, TPPP3, C2, HSPB9, DNAJC5G, TCF3, NLRP2, ZNF501, OR4N2,
ZNF750, CNGA2, IRS1, SPATA7, TIA1, THUMPD3, KRT72, PRAMEF2, CAMK2G, RNPEPL1, PSG1, LDB3, KRTAP19-7, ZNF701, OR12D2, OR4K14, DCST2, ZNF790, VILL, ZNF765, ZNF221, BLNK, TMEM140, FILIP1L, CCDC8,
AFP, TUBAL3, PRSS35, MLYCD, GTF2A1, RAB18, RSPH3, ADCK1, RSAD2, SLC16A14, ACRV1, AMTN, SLC6A4, OR2C3, IGF2R, BCL2L2, NLRP9, LIPT1, DNAH11, INHBB, RERG, GPNMB, PCYT1A, NLRC4, TRAK1,
RHOT1, ZNF347, CP, ZNF284, EFNB2, PCSK9, ZFPL1, IGSF21, WFDC13, HNMT, OSBPL1A, CRYBA1, ATP2C1, DIRC1, C1QL2, NBEA, USP39, RMI1, BCAS1, CAPN3, GABRG3, TMEM139, C1GALT1C1, KLF1, ODF1,
B3GNT8, SRP54, RDH10, RETN, RNF135, FAM120C, TINF2, SIT1, NT5DC2, IL38, SLC35A1, MEGF8, PWP1, GAN, HOXB3, GNA14, SCAMP4, ABLIM2, PHF20L1, MAP6D1, ELF5, JRKL, SLC13A3, DSP, VMO1,
CLEC4F, LCN2, ZNF415, METTL9, TTC9, PSG11, CDC25B, SLC22A4, ZNF223, SPON1, FZD6, MPP7, RTN4RL1, YPEL1, GLG1, SGSM1, WBP2NL, DOCK11, SULT1A2, HIBCH, MC4R, CNGB1, NTN1, MMD2, PHF5A,
ESR2, CRISP2, SLFN13, PTPRU, MLH3, YTHDF1, TNFSF10, SAMM50, CPO, TEAD2, SORCS3, STXBP6, CST11, RNF168, OR7A5, VHL, CRHBP, FGFR3, FBXO31, EN2, CALHM5, HMGCS1, PDC, LUZP4, SLC25A45,
REM1, USP2, SIX5, SNX9, FGB, NOTCH2, PPFIA3, RBM6, PCSK7, ZNF787, PLEKHF1, CDON, UST, CACNA1D, PPIL4, MYO1H, HRH4, ARSF, MYB, KIAA1217, PLXNA2, ANGPT2, IFNGR1, ACOT2, RGS8,
NEK11, THUMPD1, PRM3, WWTR1, PSD4, TOPBP1, KIF27, VCAM1, PITPNM3, CFAP53, GRHL3, TNFRSF17, CLCN5, NFRKB, ELSPBP1, ABCG5, KLF3, TGFBR1, PLXND1, ATP1B4, NOD1, TXNIP, SCFD2, SYCP1, SPTA1,
KCNMB4, RPUSD3, CFHR2, DAGLA, PLXNA1, POLR1E, GNL3, ACTL7A, ATP2C2, GPR65, MMUT, TMEM123, ENC1, EXT1, RTL4, PRRG2, SIRAL2, NDRG2, ZDHHC13, NDUFV1, HIRA, PLD3, VAC14, SLC25A25, CCDC6,
KRTAP6-1, NLRP10, CLMN, STX5, SMPX, OR6C65, MTMR12, AHR, ERF, FUS, PEX11A, ZNF428, PSMF1, LECT2, TSEN2, IL2RG, TTC12, FZD4, OR10K1, NLRP12, VIPR1, VWCE, SEC22A, PTGES2, PDZD2,
YIF1A, ARHGDIB, ARHGEF17, ISCU, EHF, EAPP, IRX2, CAPN2, NEUROD6, ALAS2, SUSD6, TECTB, SART3, WRN, PPP1R12C, SPAG8, EXOSC7, TSHR, PSEN1, VPS11, ERP27, PODXL2, BARD1, POU2F1, CCDC120,
ZNF256, CLCN6, ZNF234, PDE5A, NIPBL, ZBTB33, TMEM125, GRHL1, GCNT2, MBD4, SAE1, TSPAN5, TSC22D3, LAPTM4B, PLXNB2, INHBC, ITPKC, DELEC1, TEX101, OR4C3, TCTN3, SELENBP1, OR52I1, OR6A2, TAS2R4,
TRIM24, POPDC2, LENG9, PLLP, NR5A1, EIF2S1, NEUROG2, DBH, FGF3, IFIT3, PPM1A, ALPK3, FBXW10, EXOC4, ALDH3B2, FBXO32, CD9, SRD5A2, ARFGEF3, NHERF4, PLCE1, FBXO25, OR52A5, ZZEF1, TBL1X,
ADAT3, AKT2, WDFY1, PIH1D1, OPCML

Low expression (1597):
SS18, TRIP4, LDHA, CCNG1, DYM, NDUFS4, TOPORS, ZNF689, MOCS2, DMXL2, CSNK1G1, APTX, PPIB, CRYZ, EIF3A, DLGAP4, MCRS1, PIGC, ALDH1B1, ARL15, FAM120A, RPS6, DHX29, TRIP12, FAM120B,
MTREX, RPL4, DEPDC1B, MMS19, EXOSC1, ZSCAN20, ARL6IP4, SEC61B, RPUSD2, NDRG3, ELOF1, ALDH3A2, ELK3, DBNL, ACTR5, FAM120AOS, MTHFS, TICAM2, KRTAP1-3, BFAR, DHPS, BICD2, CHMP2A, DSN1, SOCS1,
PKD2, MBD1, ZMAT2, MPI, TES, HOMER2, PEX10, LMAN2, ARHGEF9, RPL6, POMT1, POP5, SPRED1, IGLV3-10, PDS5A, POMGNT1, DDB2, HUS1, HEXA, ZNF189, NCOR2, TOP1, TDRD7, CANX, CDO1,
DIAPH1, TPT1, SEMA4F, KCTD17, NME4, SETMAR, KCTD1, NDUFAF1, NDUFB6, UBL4B, RANBP17, RANBP6, CDKN1A, CD93, PRDX3, PCLAF, ZFP90, PTPDC1, PDIA3, RPL3, DPP8, MOCS1, EDC4, ACAA2, ATP6V0C,
SPR, LPIN2, ABCB6, SFXN4, BNIP3, ZCCHC8, FXN, TLNRD1, RPN2, ZNF782, RACK1, TXNL1, NR1D1, PARP16, CDC37, CAPRIN1, METTL4, ZNF609, CTNNBL1, PIGP, BAK1, UBQLN1, CTBP2, RHOBTB2, ALG2,
ZCCHC9, TOMM40L, STX11, EEF2, KLC1, MAPKBP1, MAPRE3, XPR1, NCBP1, MNS1, PFDN1, FBXW9, HLA-F, MAP9, BLOC1S2, INTU, MANBAL, CRTC1, BRD10, RRAGA, HIGD2A, DENND10P1, HLA-B, MTX3, SFXN1,
CDC37L1, LCE3D, TBP, ANP32A, RAPH1, UHRF2, OR4C11, SAMD4B, CERT1, PSMB1, SMARCC2, PRELID1, TRIM72, SPTLC1, MAP2K5, LMAN1, RPLP1, TMED5, TOMM7, HMG20A, HLA-DPB1, SLC46A1, DUSP18, APH1B, ATP5F1A,
PGAM4, EIF4E2, TRPM7, COPS2, IARS1, WDR77, MTFMT, SPIN1, KLF7, TPST1, ZNF24, MRPL50, ZNF675, P4HA1, ZC3H7A, DISP1, RNF20, TRMU, DTNB, DYNLL1, BTBD6, GSS, UBTF, SPATA20, SERINC3,
PGAM1, NCDN, ATOX1, SLC12A6, MGAT5, THAP4, ITGA6, GTF2A2, SNX1, SLC25A39, TAF10, RPL21, NPM3, TUT7, MRPL28, PHTF1, SNAPC5, PUM3, PRR18, ATP6V0E1, MRPS7, TSSK1B, PIAS2, CACNG7, IREB2,
KLHL9, IPPK, ACTR8, PI4K2A, ZFYVE27, IGHG3, TIMM22, CDC14A, VTI1A, RPS28, CALR, IL17C, GRM2, THOC3, COPS6, HSP90AB4P, TRUB1, PDCD7, ANP32CP, DDX41, HARS1, KATNAL1, IGLV3-25, RPS8, TGOLN2,
PTPN11, RPS14, SMCHD1, STK10, LRRC28, GRPEL2, DENND10, ARPC5, FBXL2, DARS2, RBM27, WARS1, ATP5MK, SLC7A1, CKS2, NARS1, SEC11A, YARS1, SECISBP2, NTAN1, CHD1, SLC25A31, EHD3, ZNF281, FUBP3,
NXF5, STARD4, TAF4B, GPAA1, ZNF337, VPS39, ZNF484, OBP2A, NT5C2, STAT1, SCD, TP53BP1, PRIMA1, SMAD7, CHIC1, TSG101, KMT5A, LGALS1, DHX35, LBP, PHB2, CHSY1, LRRC30, GABPAP1, TRH,
MAST3, AGPAT2, NDUFB8, CCL1, TTC7B, GSTO1, ATXN7L3, KCNAB2, RPL35A, LCE2A, GPRIN1, TENT5A, ERP29, ZNF510, RPAP1, CHRM2, KIAA1191, LARP1, UPF1, ZNF254, TRIM50, EIF2B1, SLITRK2, DDX46, EEF1D,
PLOD3, RPS27L, DDIT4, SMTN, TMLHE, ADARB1, TMUB2, UNC45A, FXR1, TMEM64, RHOXF2, MRGPRG, RPL5, HTR5A, POMP, HHAT, GLOD4, RPLP0, OR5K3, EME2, NEDD4, FAM53B, CD200, NUDCD2, NFS1,
SLC30A4, KCTD16, TCTN2, IER3IP1, RASSF8, ERGIC3, ZNF271P, MESD, NPY2R, NPTN, PKNOX1, ZC3H13, ZNF543, CC2D1B, SEC14L1, OR4D1, CLPX, CGB2, CEL, TSHZ3, SF3A1, COPE, HCN2, EIF4B, RBL1,
LRRC23, SLC71A3P, FAM135A, CEP135, TBCA, PSMC5, FAM117A, UBE2E2, ANP32B, OSBPL6, NAXE, EIF3J, NR5A2, EIF3I, HIP1, GCDH, OR2A12, RPL38, B4GALT7, SSBP4, ZNHIT1, LRTM2, RPS17, SDC3, CPSF2,
PRELID2, BUB3, DENND4C, DOCK1, GPR155, BRD4, COL4A5, PGA5, SPINK6, HSPB1, RNF19B, STAMBP, SEC11C, SPAG16, VPS33B, INVS, STUB1, EDEM2, IFNA10, SLC71A2, DHRS7, POLD2, THEM4, NME2P1, TIPIN,
ECSIT, SBNO1, KIF3C, ELOVL7, P4HB, C1QTNF12, ARMCX6, PRPF38A, HAX1, OR2T10, RPL18A, DYNC2H1, SLC7A11, GNG5, ASXL1, TRIM52, DMAP1, MRGPRX3, RAB30, DDTL, TBC1D22A, HDAC3, ASB7, FECH, DPP9,
UROS, SETD1B, ETF1, CATSPER2, TREML4, SPATS2, ATP5F1E, ZDHHC16, PDCD2, NIT1, EXOC7, RPL26L1, RPL31, MT1F, NUAK2, SP110, ZNF460, KCNE1, AHCY, ACSL3, BEX2, VPS53, CAMLG, SFXN3, NOMO2,
RPS27, ALDH9A1, MFAP1, TRPC4AP, TBL3, MAFG, NANP, NOMO3, ATP10B, SUMF1, ZNF335, RAMAC, MTSS1, NAB2, RCN2, LAMC1, NF1, OTUB2, EP400, MEF2A, PNMA1, MT1A, BICD1, CLTB, MAP2K1,
CSN2, TUBGCP4, GDNF, NPHP1, FUBP1, MAPDA, LILRA1, RAB8B, OR2L13, SH3PXD2B, DELE1, NDUFA7, CBFB, NRAS, CHST14, SPOCK3, C1QTNF8, GPR12, NDUFA13, GPSM1, NUDC, RPL27A, HSPA9, SSR3, GOT2,
RSRC2, PSIP1, BTF3, LRCH3, PIF1, TMPRSS12, PPM1J, ARHGDIA, UBC, PPIE, PCTP, CXCL3, GRK3, ABCC1, DNAJB14, ARHGEF3, MXRA8, FANK1, SNX24, MCM3AP, IQCJ, ZKSCAN2, ACO1, SEC24C, PRKAR1A,
WDR7, ARHGAP26, RFXANK, GRK6, GSTM4, SARS1, OR10S1, WDR27, TICAM1, USP14, GIMAP4, RPS10, ARMC10, UBE2M, GADD45GIP1, THRAP3, ZNF749, CAP1, ADPGK, ISCA1, HSP90B1, EFL1, MLLT11, RPH3AL, FARSA,
SLC32A1, OR2S2, CSNK2A2, RPS2, FKBP4, ZNF304, COX15, CRCT1, FSD1L, CCR6, TFB2M, PABPC4, TMED9, TMEM38B, WBP1, UBE2D2, KRTCAP2, ZFP37, WAPL, RPS15A, HACD3, ANTXR2, BOLA3, BRAP, UBR1,
DGKA, ATG4D, ZNF679, SNUPN, FAM106A, NDUFB5, CELSR3, RAN, MANEAL, NKX2-4, TMEM161B, LELP1, SLC10A2, USP6, HLA-J, PLOD2, TNPO1, CHRDL2, MRPL37, FOXJ3, PSD3, FKBP8, CDH3, SLC20A1, GSPT1,
VDAC2, OAZ2, MAP2K2, OR52E4, VPREB1, CCNB2, CHID1, EDF1, ZNF17, FBXO22, CCNT1, USP12, TLCD1, PML, NACA, SLC35D2, STX17, ATXN2L, TPM3, SOX12, TSC2, BDP1, LHX5, CNOT8, ATG12,
RPL7A, CNOT6, PGGT1B, APPBP2, LRRC24, PARP4, SRP19, SPRN, NEURL2, DUT, ATP6V0A1, RWDD3, SPG21, DLEU2L, ZNF483, IFNA1, NDUFS5, RNF14, GTSE1, UBA52, BTBD1, POLL, STK17A, LTBR, BTBD10,
PHF10, CLYBL, SYS1, RPL23, CREG2, SLC25A6, CLNS1A, SMAD2, PXN, TAF6, MPHOSPH9, SUMO2, IGLV3-12, DCTN2, BBS9, MRPS24, VPS4B, MTMR10, ZNF169, OR6N2, AKAP11, MT1B, CCDC124, POLG, PPFIBP1,
SUPT6H, OSMR, SIL1, CES1, NDUFB7, MT1DP, CELP, GABRA5, ZNF699, MAPKAPK5, TUBA4B, SRC, PTP4A3, MRTFA, CUEDC2, RPL11, UNC50, NADK, TYW3, SRRM1, CXXC1, RNF138, ARPC2, CA14, GSTM1,
NCOA6, PHF21A, OR2M1P, RNF10, NME1, HSPA4, RFK, HSPA8, D2HGDH, PPP1R15B, GBE1, SCLT1, RSF1, PLAC8L1, TRIM21, MRGPRE, PIGN, RPS16, HTRA2, EIF2S2, XTBD1, PRRT2, RNF34, PGS1, SETX,
TIMP4, MRPS15, ING5, XPNPEP1, GNAQ, PRKAB1, SIRPG, BAG3, NEK1, IL17B, DDX54, HGS, ARIH1, ARMCX3, RPS20, ACD, SRP14, GNGT2, SGTA, TCERG1, GNPDA1, PCNX2, RHOC, ZNF239, KIAA1328,
NKX3-1, SNAPC2, DYNLRB1, B3GAT3, OR6K2, PF4, LYPLA1, STK25, SESN2, TUBGCP2, USP8, PRKY, HORMAD2, NOTUM, SURF2, PARN, ANKRD40, GOT1L1, DNASE2, MED31, MBD6, RPS4X, RAP1A, EPS15L1, PTPN12,
EID1, AMDHD2, CHST8, MAN2B1, S100PBP, ORM2, PARP6, GADD45A, TMEM120B, MRPL32, PANX2, ITGA3, GHITM, PDCD5, ANKRD42, TMPRSS11E, DNASE2B, CCL3L1, TBX19, GTF2H3, TOR1AIP1, EDNRA, ANKRD29, AKNA, CGREF1,
NPM1, ZNF676, MAGEA6, HSPA5, FCRLB, SPART, DNAJB11, PSRC1, RPL36, IL1RAP, RFC5, HPS5, ITCH, SPARC, SAA3P, LRRC4C, SAMD8, SLC14A2, ABL2, LRP8, BPTF, FTSJ3, TRAPPC3, GH2, F8,
SDHAF3, ME2, TMOD3, TRIM41, EP400P1, RTF1, PFDN5, TCOF1, GPR68, PCBP2, NCOA4, SURF1, TRARG1, ZNF770, ELP2, RUBCN, LRFN1, IFI35, COMMD4, CBS, SCARB1, PXMP2, CGB1, HSF1, TCF7L2,
SNX10, RSAD1, AHSA2P, SCD5, RPS19BP1, UBE2B, PGK2, CEBPG, SERPINB12, RPL12, ENTPD8, CS, ALG1, MAP7D1, SEC23B, UBAP2L, VPS33A, TOMM20, SCRT2, HSPA4L, ATP5PD, RAVER1, GPR146, TMCO6, NUAK1,
EIF4H, KCNQ1DN, PABIR3, CSRP1, FAM81A, ARHGAP11A, NRDC, PSMA1, TP53I3, ELOVL1, XPOT, FANCC, TBCB, BPY2, ABR, RAB42, OGFOD2, RAB9B, PRDX1, NGEF, STON2, APBB2, ASCL1, RPL23A, RAG2,
MXRA7, IL6R, NOL8, SLC25A46, TRIM56, COQ7, G3BP1, HDHD2, PRTG, B3GLCT, USP35, IGFL3, MSH3, VEGFA, EXT2, DNAJC3, LIFR, RCN1, METTL2B, WIZ, CCDC74B, WDR44, TUBA1B, WDR54, KPNA6,
ACOT7, SRGAP2, MRPL41, GMIP, SLC22A3, IFNA6, MAGEE2, ULBP1, PIN1, NOC2L, SPANXD, IK, HTATIP2, CHCHD2, ACTA2, CORO7, ZBED2, CNNM2, ASMT, KRTAP4-12, KRTAP10-3, STAP1, WDR55, SLC12A4, EVX2,
RAB13, KLF17, MAPK9, TYR, KIR2DL4, RPL10A, APOL2, DDT, NR1H4, MYO16, SLC7A6OS, PACSIN3, LRRC59, TRAPPC5, RETREG1, FMO4, NOL4, UGT2A3, SFPQ, TCF24, PF4V1, RAD17, BAIAP2, PLAC1, WDR73,
GTF3C5, IRS2, DYNC1H1, PPM1E, ARSI, AKAP8L, PUS1, NUP210L, SEC14L2, DNAJA3, ZNF681, PGPEP1, CPSF1, IDH3A, PIP5K1A, BSDC1, SHC3, GALNS, WDR24, KLKB1, PSMD2, YIPF4, XKR4, ABTB2, ARL16,
TNIK, SAR1A, PLCD3, KLRC2, PMPCA, CEP250, CCNK, ZNF586, CHI3L2, CENPP, MAPK8IP1, IPO7, PAM, CLEC4GP1, LHFPL2, AP1S1, RPS27A, OR1M1, RAD23A, MAFF, ATF7IP2, OR10H5, AP4E1, TAS2R40, GCN1,
NCKIPSD, ATP10D, HSP90AB2P, ATP6V0B, PLEKHG4, PID1, SPCS3, ULBP3, CCDC74A, PACS1, ANKRD37, LRP1, YWHAG, SLC4A1AP, FGFRL1, MT1G, RASA4, ATP1A3, LYZL4, GCLM, PLG, PPIG, PIGF, MDH1, CCNH,
RASA1, BCAP31, ERAS, SSB, TM2D1, IL20RB, SMARCA2, DHX30, SPOCD1, RAB3IL1, IFT70B, HES2, SGCB, OR2Z1, AADACL3, ZNF367, DMRTA2, SH2D2A, GFM2, TLK2, TAAR5, GPR20, POLR2J, ZRANB1, PMCHL2,
KRTAP5-6, MGAT4B, NEUROD4, TCEA1, SCGB3A1, RPS21, CKAP5, DENR, FNDC3A, CHGB, CHST10, BMAL1, OR8I2, XAGE3, SPRED2, TOMM22, HERC1, API5, PGAM5, WFDC11, SPC24, NLRC5, PRKCSH, TEX28, FBXO38,
RARRES2, CLCC1, MALT1, ORMDL2, KLHL12, WDR86, GPR176, NMU, MRPL4, RBM22, SFI1, ASB12, PCDH17, PDLIM7, TGFBR2, UBTD2, WBP2, YBX1, ANKRD20A2P, RAB8A, TEX264, CDK7, MYO1G, IBTK, CYP26C1,
GPR153, CHAC1, ATP5PB, ACAT2, CDC25C, DPPA2, RELCH, NOC4L, APBB3, MTO1, RFNG, AADACL4, MRPL22, THAP3, FBXL15, MAGEA2, ZNF593, FPGT, GMEB1, RBBP5, TLCD5, GARS1, PSMD8, DHX37, GDF5-AS1,
KAAG1, SACK1B, SUSD5, PRAMEF19, SLC66A1, DNM3, VCF1, TMED4, MT1H, CSF3, GRAMD1A, SNRPE, PHF2, RBBP9, CD34, LIN7C, CACYBP, PIP4P2, SMPD4, LAIR2, OR10J5, HSPD1, UQCRQ, ZNF638, ACTR2,
LILRA2, TM6SF1, IAH1, RHBG, MAN1B1, MEOX1, ALOXE3, GTF2F2, JPT1, LSM4, PABIR2, SACS, SLC35B1, ENOSF1, ZMYM1, MTF1, XRCC4, GEMIN5, PRSS21, ZBTB9, HCLS1, STMN2, SACK1D, RRP12, CD14,
CD58, DENND4A, C3AR1, ANAPC2, TMEM120A, CHCHD5, SNIP1, TGS1, SPANXN2, PARG, DENND2D, ABAT, PLPP6, LYSMD2, QTRT1, AZIN1, SHLD2, LPIN3, MARK1, LSM11, HSP90AB6P, KGD4, ATP8B2, PDZD7, RILP,
SMARCA5, PNPLA5, TMEM97, BCCIP, CATSPER2P1, PNLIP, LDLR, MPP3, MED26, ZSWIM5, SCAND1, B4GALT6, DDX49, HMGA1, OR5D18, NIPA2, ZNF417, ACR, THOP1, ZCCHC17, HECW2, DFFA, OR13C8, SENP5, PHF20,
FBXO11, ATP13A1, CHD2, ZPLD1, TOE1, AMN, PEF1, RELL2, G6PC3, CEP126, OR2T34, NDOR1, POLI, C1QL3, LRRC57, MAPK8IP2, TMC7, TMEM156, SACK1G, NFE2L3, HTRA3, ACTR1A, IFT70A, IGHE, GPS1,
DDX55, MKNK1, NET1, VCX, CCNL2, PPFIA4, IGLV1-36, GDI1, UBE4B, EIF3F, PEX11G, UBE2D3, ACTRT1, MYLK, GNB2, IMPA1, ILF3, PSMD6, GNL2, NFIX, OBSCN, CACNB1, RNF111, CHN1, SSX3,
DYNC1I1, CD83, IL19, OGFR, MAGEB4, ECM1, RPL9P7, COMMD9, TYW1, PFKM, NUP160, SH3BGRL3, SIRT7, RAET1G, HMGA2, EIF2S3, PLXDC2, THNSL2, SLC26A10P, LYPD2, USE1, PILRA, UIMC1, LHX9, MCC,
SLC18A1, MTA1, DCD, SCGB1D1, ZNF559, SUMO1, UTP11, EIF4EBP3, LYZL1, MUC2, NOL9, ZWILCH, LFNG, TMEM41B, STATH, EIF3G, CRYGB, GAGE12C, UBL5, CBX7, IFNA16, ZRSR2, CAMKK2, ZNF200, PYHIN1,
PRPF38B, GNA12, AFF4, RPS15, CEP152, STAMBPL1, EIF6, THSD1, YARS2, SPRR1A, CREB5, KRTAP15-1, GNPDA2, NCF1, DDX31, RRN3, HINT1, EGFL7, LRP4, SIGLEC14, ELMO3, GDF11, KBTBD2, WARS2, LETM2,
HYDIN, ZNF511, MRGPRF, TUBA1A, SLC35E1, COX6A1, ZNF154, PPIH, SIX2, AP3M1, PSMD4, QSER1, RPL10, COPS8, RNF157, TUB, FAM131A, SH3BP5L, MT1E, RPL8, PHLDA2, ZMYND8, EIF2B4, PAG1, PHF1,
MUC5B, CCR1, ZFP57, LAPTM5, WDR36, GPRASP3, SLC25A30, AOC3, ELOA3P, CNGA3, YTHDC2, STK36, EMB, CHRFAM7A, MT1M, KRTAP4-5, EEF1A2, COL4A4, MFGE8, ATP5PF, ATF1, PTPRM, OPN4, FAM111A, RBM24,
SMC3, SLC26A2, TNPO2, MAGEB1, ELOVL2, TCEAL9, NAP1L2, STAM, LCN1, PPARG, GEM, CSNK1G3, ABLIM3, IQGAP1, SH2B3, KRTAP1-5, SLC25A21, MC1R, OR5M3, MUC3A, MCTP1, DYRK3, MED13, TFDP1, HSD17B11,
CEACAM20, TEX9, CCDC78, MIER3, SPRED3, PAQR5, GNLY, TMEM92, LCP1, DEFB117, NAP1L5, LUM, ISL1, ACSL4, RIGI, BRWD3, ROPN1, LAMC2, MST1, RND2, CLK3, GUCY1B1, SSX2, PCF11, GPC6,
CHD8, NCF1C, POLR2I, MRC2, MT4, ERBIN, OR10G7, SEPTIN5, TFCP2L1, ATRNL1, TBC1D25, CLIP1, AGL, IL32, LY6K, TBX22, CTTN, MBOAT4, HSPH1, PYCR2, MAP7D3, NPY1R, EIF3M, TWF2, MFAP3,
SERPINA3, EPN2, GLDC, PAQR8, TCEA3, FRMD5, TRIM47, PDE11A, SOBP, GSTT2, IGLL1, RAC2, TBCD, ADAMTS15, MYO1E, ABCC2, SLC7A2, ZIK1, BTN3A3, XYLT2, ELF1, DLG1, CCDC136, SLC35E2A, TMEM130,
TRPC1, ADCY7, RNF44, VPS8, IGLV1-51, KLHL27, PGLS, OR4A15, NBPF4, HSD17B7, SLC6A17, ZNF792, DOC2A, LIX1L, ADAMTS13, ELOVL4, ELOVL3, MSN, SMAD5, DNER, LCE3B, CHRNA7, CCDC88A, CDK5RAP1, SUZ12,
THAP5, ZDHHC2, BIRC3, FAM78B, EFHC1, TSPYL5, GAMT, P2RX5, MAGEA3, BST2, VANGL2, PRIM1, OLFM1, B4GALNT1, FZD7, GSDME, BMP2, IRX4, IGF2BP2, SLC43A3, AKR1B1, GLIPR1
